Organism: Caenorhabditis elegans
Source: TFLink, small- and large-scale evidence

Targets (1363):
aakb-1 aakb-2 aat-3 abcf-3 abhd-3.1 abhd-3.2 abhd-5.2 abtm-1 acdh-13 acdh-9 acer-1 acin-1 acl-6 aco-2 acox-1.1 acox-3 acs-17 acs-19 acs-7 act-1 act-2 act-3 acy-1 acy-3 ada-2
adah-1 adm-2 adm-4 adr-1 afmd-1 agl-1 ags-3 ain-1 aip-1 aipl-1 air-2 ajm-1 akap-17A akir-1 akt-2 alg-1 algn-13 algn-14 algn-5 algn-6 alh-1 alh-3 alh-9 aly-2 ama-1
ani-1 apa-2 apb-1 apm-1 app-1 aps-1 aqp-10 ari-1.1 ari-1.4 arp-11 arrd-18 arrd-19 arrd-22 arv-1 asb-2 asd-2 asic-2 atad-3 atf-6 atfs-1 atg-16.1 atg-16.2 atg-18 atg-9 atg9
athp-1 atp-3 atp-4 attf-2 baf-1 bag-1 bath-36 bath-42 bcl-7 bcmo-1 bcmo-2 best-1 best-23 bigr-1 bir-1 bir-2 bli-6 bmy-1 bra-1 brc-1 btbd-10 bub-1 bud-31 C51G7.1 cal-5
calu-1 calu-2 cap-1 cap-2 cash-1 ccch-3 ccdc-47 cchl-1 ccnk-1 cct-1 cct-2 cct-5 cct-6 cct-7 cct-8 ccz-1 cdc-14 cdc-48.1 cdc-6 cdgs-1 cdk-5 cdk-7 cdk-9 cdo-1 cdr-4
cdr-6 cdt-2 cebp-2 cec-5 ceclc-5 ced-5 ced-9 cee-1 ceeh-1 ceh-20 ceh-38 ceh-39 cept-2 cest-24 cest-34 cest-5.1 cgh-1 cgt-3 chaf-2 chat-1 chch-3 chd-7 chil-18 chil-24 chk-1
chmp-7 chpf-2 chst-1 cids-2 cJTB-like cka-1 ckb-4 cku-80 clc-2 clec-104 clec-115 clec-241 clec-53 clec-72 clh-5 clic-1 clpp-1 clsp-1 clu-1 cmk-1 cnb-1 coa-3 coa-4 cogc-2 cogc-3
cogc-4 col-10 col-117 col-166 col-172 col-185 col-2 col-38 col-39 col-42 col-62 col-71 col-72 col-8 comt-3 copb-2 copd-1 copg-1 copz-1 coq-1 cox-10 cox-14 cox-4 cox-5A cox-5B
cox-6A cox-6B cox-6C cpf-1 cpf-2 cpn-3 cpr-3 cpsf-1 cpt-2 cpz-2 crh-1 crt-1 csb-1 csn-1 ctf-4 cul-3 cul-4 cwc-15 cyb-1 cyc-1 cye-1 cyk-4 cyn-1 cyn-10 cyn-3
cyn-4 cyn-7 cyn-8 cyp-13A1 cyp-13A3 cyp-13A5 cyp-13A6 cyp-13A7 cyp-13A8 cyp-13B1 cyp-14A1 cyp-25A2 cyp-29A2 cyp-29A4 cyp-33A1 cyp-33C4 cyp-33C5 cyp-33C6 cyp-33C7 cyp-34A8 cyp-34A9 cyp-37B1 cysl-2 cysl-3 cytb-5.1
dad-1 daf-10 daf-15 daf-16 daf-22 daf-31 dagl-2 dao-5 dbt-1 dcn-1 ddp-1 ddx-15 ddx-17 ddx-19 dgat-2 dhhc-10 dhhc-4 dhhc-7 dhs-1 dhs-11 dhs-13 dhs-18 dhs-2 dhs-21 dhs-25
dhs-28 dhs-3 dhs-6 dhs-8 dif-1 din-1 dip-2 dld-1 dli-1 dlk-1 dnc-1 dnc-2 dnj-10 dnj-11 dnj-14 dnj-20 dnj-22 dnj-23 dnj-28 dnj-9 dnsn-1 dod-21 dog-1 dohh-1 dot-1.1
dph-2 dpm-3 dpy-22 dpy-23 dpy-26 dpy-27 dpy-30 dpyd-1 drr-2 dsh-2 dus-2 dvc-1 eas-1 ech-1.2 ech-6 edc-4 eea-1 eef-1A.1 eef-1B.1 eef-1B.2 eef-1G eef-2 eel-1 efl-1 egas-1
egl-30 ego-2 ehbp-1 eif-1.A eif-2Bbeta eif-2Bdelta eif-3.B eif-3.C eif-3.D eif-3.E eif-3.H eif-3.I eif-3.J eif-6 ekl-1 ekl-4 ekl-5 ekl-6 elo-1 elo-6 elt-1 emb-1 emb-4 emb-5 emb-8
emc-6 enpl-1 ent-6 enu-3.1 eor-1 eor-2 epg-6 epg-7 epg-8 epn-1 erfa-1 erfa-3 erh-1 erm-1 ess-2 ets-6 evl-14 exoc-7 exos-2 exos-3 exos-4.1 exos-8 exos-9 fan-1 far-1
far-2 farl-11 fars-1 fat-3 fau-1 fbp-1 fbxa-137 fbxa-24 fbxa-3 fbxa-90 fbxb-58 fbxb-85 fbxb-88 fbxb-96 fbxc-19 fbxc-29 fbxc-36 fce-2 figl-1 fil-1 fip-5 fipp-1 fipr-17 fipr-21 fkb-1
fkb-6 flcn-1 fln-2 fmo-2 fmo-5 frg-1 frm-10 fubl-2 fubl-3 fum-1 gad-1 gakh-1 gbas-1 gbb-2 gcc-1 gcn-2 gei-6 ges-1 gex-3 gfi-2 gfi-3 gfm-1 git-1 glb-1 glit-1
glo-4 gly-12 gly-20 gly-5 gly-9 gmeb-1 gmn-1 gmps-1 gna-1 gob-1 gpa-1 gpa-12 gpap-1 gpx-5 grd-10 grk-1 grld-1 grsp-1 grsp-2 gsp-2 gss-1 gst-12 gst-14 gst-19 gst-20
gst-27 gst-33 gst-42 gst-44 gst-5 gst-7 gstk-2 gtbp-1 gtsf-1 gut-2 hach-1 haf-3 hat-1 hcp-1 hcp-3 hcp-6 hda-11 hda-6 hel-1 hex-3 hgo-1 hil-1 hil-7 him-17 hint-3
hip-1 hira-1 his-1 his-2 his-3 his-4 his-40 his-48 hlh-30 hmg-1.1 hmgs-1 hpo-11 hpo-18 hpo-9 hpr-17 hpr-9 hrde-4 hrpf-2 hrpk-1 hrpu-1 hrpu-2 hsp-6 hsp-60 hsp-90 hsr-9
hst-2 hst-6 htz-1 hxk-2 hxk-3 hyls-1 icd-2 idh-2 idha-1 idhb-1 ifbp-1 ife-2 ifet-1 iff-2 ift-43 ift-81 ify-1 ikb-1 ile-2 ima-1 ima-2 imb-1 immt-1 imp-2 imp-3
ins-39 ints-2 ints-4 ints-5 ints-8 ints-9 inx-12 inx-13 ipla-2 ipla-6 irld-11 irld-6 iscu-1 islo-1 isp-1 isw-1 isy-1 ivd-1 ivns-1 jhdm-1 jmjc-1 jmjd-4 jtr-1 kbp-4 kcnl-4
kel-3 kin-1 kin-29 kle-2 klp-11 klp-18 knl-1 knl-2 knl-3 krr-1 kup-1 kynu-1 lact-9 larp-1 larp-5 lbp-4 lbp-9 lcmt-1 lec-4 lem-2 lem-4 let-391 let-526 let-607 let-630
let-716 lgc-25 lido-1 lido-7 lig-1 lig-4 lim-8 lin-13 lin-14 lin-15B lin-23 lin-28 lin-36 lin-38 lin-39 lin-40 lin-45 lin-46 lin-49 lin-53 lin-61 lin-66 lin-7 lin-9 lir-3
lmd-1 lmd-2 lnp-1 lpd-2 lpd-7 lpd-9 lrk-1 lron-10 lsm-1 lsm-7 lsy-2 lys-4 maa-1 madf-10 madf-11 madf-9 mafr-1 mai-2 malt-1 manf-1 mans-3 maoc-1 marc-6 mask-1 math-33
mau-2 mboa-7 mca-2 mccc-1 mcd-1 mcm-10 mcm-2 mcm-4 mcm-6 mcm-7 mcu-1 mdf-1 mdf-2 mdt-1.2 mdt-18 mdt-19 mdt-22 mdt-26 mdt-6 mef-2 mek-5 mekk-3 mel-26 memb-1 mes-2
mesp-1 metl-1 metl-2 mev-1 mff-2 mgat2 mib-1 mics-1 micu-1 mif-3 mif-4 mig-22 mig-5 misc-1 mlc-1 mlc-2 mlc-5 mmcm-1 mnk-1 mob-3 moe-3 mog-3 mog-4 mpdu-1 mppb-1
mpz-3 mpz-5 mrck-1 mre-11 mrg-1 mrp-3 mrpl-1 mrpl-12 mrpl-17 mrpl-18 mrpl-23 mrpl-28 mrpl-35 mrpl-36 mrpl-37 mrpl-45 mrpl-47 mrpl-49 mrps-16 mrps-17 mrps-18B mrps-24 mrps-28 mrps-31 mrps-35
mrps-7 mrt-2 msra-1 mtcu-2 mtm-3 mtm-5 mtm-9 mtss-1 mup-2 mup-4 myrf-1 myrf-2 mys-1 nac-1 nap-1 nas-10 nas-29 nasp-2 natc-1 nath-10 ncs-2 ndc-80 ndx-6 nep-26 nfi-1
nfx-1 nhl-3 nhr-104 nhr-105 nhr-119 nhr-12 nhr-13 nhr-131 nhr-132 nhr-133 nhr-135 nhr-142 nhr-154 nhr-178 nhr-182 nhr-189 nhr-198 nhr-201 nhr-202 nhr-203 nhr-206 nhr-208 nhr-21 nhr-213 nhr-228
nhr-237 nhr-238 nhr-252 nhr-255 nhr-256 nhr-286 nhr-291 nhr-34 nhr-42 nhr-46 nhr-48 nhr-53 nhr-56 nhr-57 nhr-58 nhr-59 nhr-61 nhr-66 nhr-68 nhr-78 nhr-79 nhr-80 nhr-85 nhr-87 nhr-9
nhx-5 nifk-1 nipi-3 nlp-28 nlp-29 nlp-4 nlt-1 nmad-1 nol-10 nol-56 nol-58 nol-6 nos-3 npp-13 npp-15 npp-22 npp-3 npp-6 npp-7 npp-8 npr-23 nra-2 nrde-2 nrde-4 nsf-1
nspc-17 nspe-5 nspe-8 nstp-10 nsun-5 ntl-11 nuaf-1 nucb-1 nuo-1 nuo-2 nurf-1 nxf-1 nxt-1 oac-14 oatr-1 obr-4 oga-1 ogt-1 orc-1 orc-5 osgl-1 ostd-1 otub-2 pab-1 pabp-2
paf-2 pafo-1 pah-1 pak-2 panl-3 par-2 pas-3 pas-4 pash-1 pbs-1 pbs-2 pbs-3 pbs-7 pcaf-1 pcbd-1 pch-2 pcmd-1 pcn-1 pcrg-1 pde-12 pde-4 pde-6 pdhk-2 pdi-2 pdi-6
pdp-1 pdr-1 pdzd-8 peb-1 pept-1 perm-3 pes-5 pfd-3 pfd-4 pfd-5 pfd-6 pfs-2 pgp-1 pgph-3 phb-2 phf-14 phip-1 phm-2 pho-11 pig-1 piit-1 pinn-1 pir-1 pix-1 pkc-3
pkg-2 pld-1 plin-1 plp-1 plp-2 plrg-1 pmk-2 pms-2 pnk-1 pola-1 pole-1 pole-4 polh-1 ppfr-1 pph-4.1 ppk-3 ppm-1.A ppm-1.G ppm-1.H ppm-2 pptr-2 pqbp-1.1 pqn-20 pqn-21 pqn-41
pqn-42 pqn-51 pqn-80 pqn-87 praf-3 prcc-1 prk-2 prp-19 prp-8 prpf-4 prx-11 prx-13 prx-19 prx-6 pry-1 psf-1 ptr-13 ptr-6 ptrn-1 pud-3 pyk-2 pyr-1 rab-1 rab-11.1 rab-18
rack-1 rad-23 rad-51 rae-1 ran-3 rbbp-5 rbc-1 rbc-2 rbd-1 rbg-1 rbg-2 rbg-3 rbm-12 rbm-25 rbm-39 rbm-5 rbm-7 rbr-2 rbx-1 rcor-1 rde-2 rde-3 rde-4 rde-8 reps-1
rfc-4 rfl-1 rfp-1 rga-8 rha-1 rheb-1 rhy-1 rib-2 ric-19 rict-1 riok-1 riok-2 rme-4 rnf-121 rnh-2 rom-4 romo-1 rpa-2 rpac-19 rpb-11 rpb-12 rpb-3 rpb-6 rpl-11.2 rpl-13
rpl-14 rpl-18 rpl-19 rpl-21 rpl-22 rpl-23 rpl-23A.2 rpl-24 rpl-26 rpl-28 rpl-29 rpl-3 rpl-30 rpl-31 rpl-32 rpl-34 rpl-35 rpl-35A rpl-36A rpl-37A rpl-38 rpl-39 rpl-4 rpl-41.2 rpl-5
rpl-6 rpl-7 rpl-7A rpl-9 rpn-11 rpn-12 rpn-2 rpn-5 rpn-6.1 rpn-9 rpoa-1 rps-10 rps-12 rps-13 rps-15 rps-15A rps-17 rps-18 rps-19 rps-20 rps-21 rps-23 rps-25 rps-27 rps-27A
rps-28 rps-29 rps-3 rps-3A rps-4 rps-6 rps-7 rps-9 rpsa-1 rpt-1 rpt-2 rpt-3 rrsr-1 rsa-2 rsd-3 rsl-24D1 rsp-1 rsp-2 rsp-3 rsp-5 rsp-6 rsp-7 rsr-1 rsu-1 rtfo-1
ruvb-1 ruvb-2 sam-4 san-1 sar-1 sars-2 sas-4 sas-5 sax-1 sax-2 scc-1 scc-2 sco-1 scyl-1 sdc-2 sdha-1 sdz-1 sec-12 sec-15 sec-16A.2 sec-3 sec-5 sec-61.A sec-61.B seip-1
sel-10 sel-9 sem-5 serp-1.1 serp-1.2 set-16 set-2 set-21 set-26 set-4 sft-4 sftb-1 sfxn-1.2 sgt-1 shc-1 simr-1 sir-2.1 sir-2.2 ska-1 ska-3 slc-25A37 slc-36.5 sld-2 slrp-1 sma-2
smc-3 smc-4 smc-5 smcl-1 smg-1 smg-8 smgl-2 smk-1 smo-1 smr-1 sms-2 smu-1 smu-2 snb-1 snpc-3.4 snpc-4 snr-1 snr-3 snr-6 snrp-40.1 snt-2 snu-66 snx-1 snx-13 snx-17
sod-4 sop-2 sop-3 sor-3 sorf-1 spas-1 spat-2 spc-1 spcs-2 spcs-3 spd-1 spd-2 spd-5 spe-39 spe-46 sph-1 spk-1 spl-2 spn-4 spo-11 spp-14 spp-8 spr-2 sptf-3 sptl-2
sptl-3 sqd-1 sqrd-1 srd-4 sre-1 sre-23 sre-48 srh-16 srh-17 srh-2 srh-76 srh-89 sri-5 SRP54 srpa-68 srr-10 srv-7 srz-62 ssb-1 sti-1 str-176 str-60 sucl-1 suco-1 suox-1
sup-17 sup-26 sup-35 supr-1 swp-1 sws-1 swsn-3 swsn-4 swsn-6 swsn-9 swt-4 syd-2 syf-2 sym-3 sym-4 symk-1 sys-1 syx-5 szy-20 taap-1 taf-10 taf-11.3 taf-12 taf-3 taf-8
tag-123 tag-124 tag-280 tag-281 tag-322 tag-325 tag-342 tag-65 tag-72 tbb-1 tbc-14 tbck-1 tbg-1 tcer-1 teg-1 thoc-3 thoc-5 thoc-7 tiar-1 tiar-2 timm-17B.1 timm-23 tin-9.1 tin-9.2 tlp-1
tmbi-4 tmed-10 tnt-2 tofu-1 tom-1 tomm-20 top-2 tpa-1 tpp-2 tra-4 trap-1 trap-2 trap-3 tre-1 trm-1 trm-2A trpp-9 trr-1 try-5 tsp-12 tsp-21 ttc-36 ttc-37 ttc-4 ttc-7
ttll-4 ttr-15 ttr-45 ttx-7 tub-2 tufm-2 twf-2 twk-10 twk-5 txdc-9 tyr-3 uba-2 uba-5 ubc-25 ubc-3 ubc-7 ubc-9 ubh-4 ubq-2 ubr-4 ubr-5 ubxn-2 ubxn-3 ubxn-6 ucr-1
ucr-2.1 ucr-2.2 ufc-1 ufd-3 uggt-1 uggt-2 ugt-12 ugt-13 ugt-16 ugt-2 ugt-20 ugt-49 ugt-50 ugt-58 ugt-61 ugt-64 ugt-66 ugt-8 ugtp-1 ulp-2 umps-1 unc-112 unc-115 unc-14 unc-40
unc-59 unc-76 unc-85 unc-94 upb-1 uri-1 urm-1 usip-1 usp-14 usp-3 usp-39 usp-48 utp-20 vab-10 vab-19 vars-1 vbh-1 vha-12 vha-13 vha-15 vha-16 vha-8 vha-9 vhp-1 vig-1
vnut-1 vpr-1 vps-2 vps-25 vps-33.1 vps-33.2 vps-37 vps-4 vps-60 W01C8.5 wapl-1 wdr-23 wdr-5.3 wee-1.3 wip-1 wrb-1 wrm-1 wts-1 wve-1 wwp-1 xbp-1 xbx-9 xnd-1 xpa-1 Y74C10AM.1
zak-1 zfp-1 zfp-3 zip-1 zip-11 zip-2 zip-4 zipt-11 zipt-9 ztf-7 ztf-9 zwl-1 zyg-1

Transcription factor: nhr-20 (Nuclear hormone receptor family member nhr-20)
